Organism: Caenorhabditis elegans
Source: Gene Ontology annotations
Aspect: biological process
Evidence codes: IBA biological aspect of ancestor

Genes annotated directly (2):
- che-14 (SSD domain-containing protein): involved in, IBA
- ptd-2 (SSD domain-containing protein): involved in, IBA

GO term: smoothened signaling pathway
The series of molecular signals generated as a consequence of activation of the transmembrane protein Smoothened.
Identifier: GO:0007224
Synonyms: hedgehog signaling pathway; smoothened signalling pathway
Parent terms: is a cell surface receptor signaling pathway
